Organism: Danio rerio
Source: Alliance of Genome Resources disease annotations
Evidence codes: IEA electronic annotation

Associated genes (1):
- dpp4 (dipeptidyl peptidase 4): implicated via orthology, IEA based on DPP4 (Hsa); IEA based on DPP4 (Hsa), Dpp4 (Mmu)

Disease: Middle East respiratory syndrome
A Coronavirus infectious disease that is characterized by severe respiratory illness, including fever, cough, and shortness of breath and that has material basis in Middle East respiratory syndrome-related coronavirus (MERS-CoV, Betacoronavirus cameli).
Identifier: DOID:0080642
Synonyms: MERS; MERS (Middle East respiratory syndrome)
Parent terms: is a Coronavirus infectious disease
